Disease: developmental and epileptic encephalopathy 35
Species: Rattus norvegicus
Database: Alliance of Genome Resources disease annotations
Description: A developmental and epileptic encephalopathy characterized by seizure onset in the first months of life, absence of normal development and absence of myelination of early neurological structures that has material basis in homozygous or compound heterozygous mutation in the ITPA gene on chromosome 20p13.
Identifier: DOID:0080458
Synonyms: DEE35; early infantile epileptic encephalopathy 35; EIEE35; ITPA-related encephalopathy
Parent terms: is a early infantile epileptic encephalopathy; is a autosomal recessive disease; is a developmental and epileptic encephalopathy
Evidence codes: IEA electronic annotation

Associated genes (1):
- Itpa (inosine triphosphatase): implicated via orthology, IEA based on ITPA (Hsa)
